GO term: RNA nuclease activity
Species: Xenopus tropicalis
Database: Gene Ontology annotations
Description: Catalysis of the cleavage of phosphodiester bonds in chains of RNA.
Identifier: GO:0004540
Synonyms: ribonuclease activity
Parent terms: is a nuclease activity; is a catalytic activity, acting on RNA
Child terms with annotated genes: RNA endonuclease activity (93); RNA exonuclease activity (23); tRNA-specific ribonuclease activity (9); double-stranded RNA-specific ribonuclease activity (3)
Aspect: molecular function
Evidence codes: IBA biological aspect of ancestor; IEA electronic annotation; ISS sequence or structural similarity

Genes annotated directly (2):
- n4bp1 (nedd4 binding protein 1): enables, ISS; IBA
- rnase4 (ribonuclease A family member 4): enables, IBA

Genes annotated directly: enables, IEA (10):
dis3, dis3l, dis3l2, endou, endoul, endoul2, ern1, ern2, helz2, marf1

Further genes annotated to more specific terms (107):
- LOC105947003 (uncharacterized LOC105947003)
- dbr1 (debranching RNA lariats 1)
- LOC116410834 (uncharacterized LOC116410834)
- rnaseh1 (ribonuclease H1)
- xrn2 (5'-3' exoribonuclease)
- ago2 (argonaute 2, RISC catalytic component)
- ago3 (argonaute 3, RISC catalytic component)
- LOC108647387 (transposon Ty3-I Gag-Pol polyprotein)
- tsen34 (tRNA splicing endonuclease subunit 34)
- piwil2 (piwi-like RNA-mediated gene silencing 2)
- rexo2 (RNA exonuclease 2)
- LOC101733107 (uncharacterized LOC101733107)
- zc3h12a (zinc finger CCCH-type containing 12A)
- LOC116407696 (uncharacterized LOC116407696)
- exosc10 (exosome component 10)
- peg10 (transposon Tf2-1 polyprotein)
- rtl1 (transposon Tf2-1 polyprotein)
- rpp40 (ribonuclease P/MRP 40kDa subunit)
- endog (endonuclease G)
- nudt16 (nudix hydrolase 16)
- khnyn (KH and NYN domain containing)
- tsen2 (tRNA splicing endonuclease subunit 2)
- LOC116406653 (uncharacterized LOC116406653)
- usb1 (U6 snRNA biogenesis phosphodiesterase 1)
- LOC105946248 (uncharacterized protein K02A2.6-like)
- LOC116408039 (uncharacterized protein K02A2.6-like)
- LOC105947537 (uncharacterized protein K02A2.6-like)
- eri3 (ERI1 exoribonuclease family member 3)
- rnaset2 (ribonuclease T2)
- LOC101731022 (lamina-associated polypeptide 2)
- lactb2 (lactamase beta 2)
- cnot8 (CCR4-NOT transcription complex subunit 8)
- LOC100494190 (uncharacterized protein K02A2.6-like)
- rnaseh2a (ribonuclease H2 subunit A)
- LOC101735039 (endogenous retrovirus group K member 6 Pol protein)
- LOC116411595 (uncharacterized LOC116411595)
- rcl1 (RNA terminal phosphate cyclase-like 1)
- exd2 (exonuclease 3'-5' domain containing 2)
- eri1 (exoribonuclease 1)
- piwil3 (piwi-like RNA-mediated gene silencing 3)
- snd1 (staphylococcal nuclease and tudor domain containing protein 1)
- LOC101733980 (uncharacterized protein K02A2.6)
- LOC116406519 (uncharacterized LOC116406519)
- elac1 (elaC ribonuclease Z 1)
- dicer1 (dicer 1, ribonuclease III)
- endov (endonuclease V)
- nob1 (NIN1 (RPN12) binding protein 1 homolog)
- cnot7 (CCR4-NOT transcription complex subunit 7)
- LOC105948087 (uncharacterized LOC105948087)
- LOC105947558 (protein NYNRIN-like)
- LOC116411687 (uncharacterized LOC116411687)
- tsnax (translin-associated factor X)
- piwil4 (piwi-like RNA-mediated gene silencing 4)
- zc3h12c (zinc finger CCCH-type containing 12C)
- rnaseh1.2 (ribonuclease H1 gene 2)
- fen1 (flap structure-specific endonuclease 1)
- drosha (drosha ribonuclease type III)
- ints11 (integrator complex subunit 11)
- LOC116411644 (uncharacterized LOC116411644)
- LOC108645679 (uncharacterized protein K02A2.6-like)
- exog (exo/endonuclease G)
- LOC100493932 (ribonuclease H1-like)
- LOC116407638 (uncharacterized LOC116407638)
- elac2 (elaC ribonuclease Z 2)
- LOC116411722 (uncharacterized protein K02A2.6-like)
- LOC108645137 (uncharacterized protein K02A2.6-like)
- pld6 (phospholipase D family member 6)
- parn (poly(A)-specific ribonuclease)
- LOC108647426 (uncharacterized LOC108647426)
- pnpt1 (polyribonucleotide nucleotidyltransferase 1)
- rnasek (ribonuclease K)
- ago4 (argonaute 4, RISC catalytic component)
- LOC116407661 (uncharacterized LOC116407661)
- LOC116412005 (uncharacterized LOC116412005)
- LOC116410219 (uncharacterized LOC116410219)
- noct (nocturnin)
- xrn1 (5'-3' exoribonuclease 1)
- LOC108647431 (uncharacterized protein K02A2.6-like)
- LOC108644818 (transposon Tf2-1 polyprotein)
- rpp14 (ribonuclease P/MRP 14kDa subunit)
- LOC108648300 (uncharacterized protein K02A2.6-like)
- LOC105945812 (uncharacterized protein K02A2.6-like)
- LOC108648175 (uncharacterized LOC108648175)
- zc3h12b (zinc finger CCCH-type containing 12B)
- LOC116411676 (uncharacterized LOC116411676)
- LOC116406901 (uncharacterized LOC116406901)
- LOC101734301 (flap endonuclease 1)
- cnot6l (CCR4-NOT transcription complex subunit 6-like)
- cpsf3 (cleavage and polyadenylation specific factor 3)
- LOC116410983 (uncharacterized LOC116410983)
- LOC105947845 (retrovirus-related Pol polyprotein from transposon opus)
- LOC101734517 (uncharacterized LOC101734517)
- pld3 (phospholipase D family member 3)
- rpp21 (ribonuclease P/MRP 21kDa subunit)
- LOC116412356 (uncharacterized protein K02A2.6-like)
- pan2 (poly(A) specific ribonuclease subunit PAN2)
- mrpl44 (mitochondrial ribosomal protein L44)
- rpp38 (ribonuclease P/MRP 38kDa subunit)
- LOC100494601 (uncharacterized protein K02A2.6-like)
- LOC116408824 (uncharacterized LOC116408824)
- eri2 (ERI1 exoribonuclease family member 2)
- prorp (protein only RNase P catalytic subunit)
- isg20l2 (interferon stimulated exonuclease gene 20kDa like 2)
- LOC105947938 (uncharacterized protein K02A2.6)
- toe1 (target of EGR1, exonuclease)
- LOC105946367 (retrovirus-related Pol polyprotein from transposon 412)
- cuta (cutA divalent cation tolerance homolog)
